GO term: apical plasma membrane urothelial plaque
Species: Homo sapiens
Database: Gene Ontology annotations
Description: A scallop-shaped plaque, also referred to as an asymmetric unit membrane (AUM), found in the apical plasma membrane of urothelial superficial (umbrella) cells which form a a barrier to the passage of water and soluble toxic compounds found in urine. The plaques are thickened regions of membrane composed of uroplakin transmembrane proteins which form a crystalline array.
Identifier: GO:0120001
Synonyms: asymmetric unit membrane
Parent terms: is a plasma membrane; is a plasma membrane region; part of apical plasma membrane
Aspect: cellular component
Evidence codes: IBA biological aspect of ancestor; IEA electronic annotation

Genes annotated directly (4):
- UPK1A (uroplakin 1A): is active in, IEA
- UPK1B (uroplakin 1B): is active in, IBA; IEA
- UPK2 (uroplakin 2): is active in, IBA
- UPK3A (uroplakin 3A): is active in, IEA
